Gene list: epidermal cell differentiation
Species: Danio rerio
Database: FishEnrichr library Phenotype GeneRIF Predicted zscore
Set type: genes predicted for the term from their co-expression with genes already linked to it

Genes (51):
- abrab (actin binding Rho activating protein b)
- angptl1a (angiopoietin like 1a)
- angptl2b (angiopoietin like 2b)
- ccn2a (cellular communication network factor 2a)
- clcn2b (chloride voltage-gated channel 2b)
- col12a1b (collagen, type XII, alpha 1b)
- creb3l2 (cAMP responsive element binding protein 3 like 2)
- csrp1a (cysteine and glycine rich protein 1a)
- dpt (dermatopontin)
- draxina (dorsal inhibitory axon guidance protein a)
- dysf (dysferlin, limb girdle muscular dystrophy 2B (autosomal recessive))
- egfra (epidermal growth factor receptor a (erythroblastic leukemia viral (v-erb-b) oncogene homolog, avian))
- egr1 (early growth response 1)
- f10 (coagulation factor X)
- fn1a (fibronectin 1a)
- fosab (Fos proto-oncogene, AP-1 transcription factor subunit b)
- fosl2 (FOS like 2, AP-1 transcription factor subunit)
- galr2b (galanin receptor 2b)
- igf2b (insulin like growth factor 2b)
- il6st (interleukin 6 cytokine family signal transduce)
- itgb1a (integrin subunit beta 1a)
- kank2 (KN motif and ankyrin repeat domains 2)
- lama5 (laminin subunit alpha 5)
- ldb2a (LIM domain binding 2a)
- lrp5 (low density lipoprotein receptor-related protein 5)
- ltbp3 (latent transforming growth factor beta binding protein 3)
- macf1a (microtubule actin crosslinking factor 1a)
- mdka (midkine a)
- mmp14b (matrix metallopeptidase 14b (membrane-inserted))
- mmp15a (matrix metallopeptidase 15a)
- mmp2 (matrix metallopeptidase 2)
- mtf1 (metal-regulatory transcription factor 1)
- mul2 (mitochondrial E3 ubiquitin protein ligase 2)
- notch2 (notch receptor 2)
- ntn1a (netrin 1a)
- opn5 (opsin 5)
- pdgfrb (platelet-derived growth factor receptor, beta polypeptide)
- plin6 (perilipin 6)
- prdm5 (PR domain containing 5)
- serpine1 (serpin peptidase inhibitor, clade E (nexin, plasminogen activator inhibitor type 1), member 1)
- smad3a (SMAD family member 3a)
- smad7 (SMAD family member 7)
- smad9 (SMAD family member 9)
- socs3a (suppressor of cytokine signaling 3a)
- spred2b (sprouty related EVH1 domain containing 2b)
- tgfb1a (transforming growth factor, beta 1a)
- timp2a (TIMP metallopeptidase inhibitor 2a)
- tnfrsf1a (tumor necrosis factor receptor superfamily, member 1a)
- vegfaa (vascular endothelial growth factor Aa)
- wt1b (WT1 transcription factor b)
- zdhhc16a (zDHHC palmitoyltransferase 16a)
